Organism: Caenorhabditis elegans
Source: Alliance of Genome Resources curated wild-type expression

Genes expressed here (3):
- egl-18 (Putative transcription factor egl-18): (Nematoda Life Stage, in situ reporter) PMID:11532911
- elt-6 (Transcription factor elt-6): (Nematoda Life Stage, in situ reporter) PMID:11532911
- hlh-2 (Helix-loop-helix protein hlh-2): (Nematoda Life Stage, immunohistochemistry) PMID:9187144

Structure: MSappaa
embryonic cell
Identifier: WBbt:0006509
Parent terms: is a embryonic cell
